Organism: Canis lupus familiaris
Source: Gene Ontology annotations
Aspect: biological process
Evidence codes: IBA biological aspect of ancestor; IEA electronic annotation

Genes annotated directly (1):
- MRS2 (magnesium transporter MRS2): involved in, IBA; IEA

GO term: mitochondrial magnesium ion transmembrane transport
The process in which a magnesium ion (Mg2+) is transported across a mitochondrial membrane, into or out of the mitochondrion.
Identifier: GO:0045016
Parent terms: is a magnesium ion transmembrane transport
